Organism: Drosophila melanogaster
Source: Alliance of Genome Resources curated wild-type expression

Genes expressed here (54):
- Abi (Abelson interacting protein): (embryonic stage 17, immunohistochemistry) PMID:19675132
- alphaTub67C (alpha-Tubulin at 67C): (embryonic stage 13, immunohistochemistry) PMID:1426627
- alphaTub84D (alpha-Tubulin at 84D): (embryonic stage 13, protein expression) PMID:1426627
- Apc (APC-like): (embryonic stage 17, immunohistochemistry) PMID:8990193; (embryonic stage 15, immunohistochemistry) PMID:8990193; 2 more
- Appl (beta amyloid protein precursor-like): (embryonic stage, immunohistochemistry) PMID:2125311; (embryonic stage, protein expression) PMID:2125311
- arm (armadillo): (embryonic stage 15, immunohistochemistry) PMID:9635189
- bchs (blue cheese): (embryonic stage 12, immunohistochemistry) PMID:19176804; (dorsal closure stage, immunohistochemistry) PMID:19176804; 5 more
- bif (bifocal): (embryonic stage 17, immunohistochemistry) PMID:9271427; (embryonic stage 16, immunohistochemistry) PMID:9271427
- CadN (Cadherin-N): (embryonic stage, immunohistochemistry) PMID:9247265
- Con (Connectin): (embryonic stage, immunohistochemistry) PMID:1505024; (embryonic stage 14, RNA in situ) PMID:1363542; 3 more
- Cyfip (Cytoplasmic FMR1 interacting protein): (embryonic stage 13, immunohistochemistry) PMID:12818175; (embryonic stage 16, immunohistochemistry) PMID:15385157; 7 more
- Dg (Dystroglycan): (embryonic stage 16, immunohistochemistry) PMID:18820475
- dlg1 (discs large 1): (embryonic stage 17, immunohistochemistry) PMID:18501681; (embryonic stage 15, immunohistochemistry) PMID:18501681; 1 more
- ena (enabled): (embryonic stage 16, immunohistochemistry) PMID:7535279; (embryonic stage 17, immunohistochemistry) PMID:7535279; 1 more
- Eph (Eph receptor tyrosine kinase): (embryonic stage 16, immunohistochemistry) PMID:10356296
- esn (espinas): (embryonic stage 16, immunohistochemistry) PMID:21937715
- Fas2 (Fasciclin 2): (embryonic stage 16, in situ reporter) PMID:1913818; (embryonic stage 16, immunohistochemistry) PMID:15385157; 2 more
- fog (folded gastrulation): (embryonic stage 16, immunohistochemistry) PMID:17560973
- fra (frazzled): (embryonic stage 15, immunohistochemistry) PMID:8861904
- Gprk2 (G protein-coupled receptor kinase 2): (larval stage, immunohistochemistry) PMID:9217001
- Hel89B (Helicase 89B): (embryonic stage 14, immunohistochemistry) PMID:8774890; (embryonic stage 13, immunohistochemistry) PMID:8774890; 5 more
- Hem (HEM-protein): (embryonic stage 14, immunohistochemistry) PMID:15385157; (embryonic stage 17, immunohistochemistry) PMID:15385157; 2 more
- HSPC300 (Haematopoietic stem/progenitor cell protein 300): (embryonic stage, immunohistochemistry) PMID:17894861
- htl (heartless): (embryonic stage 16, RNA in situ) PMID:8330538
- jeb (jelly belly): (embryonic stage 17, immunohistochemistry) PMID:11701128
- l(2)gl (lethal (2) giant larvae): (embryonic stage, immunohistochemistry) PMID:12222562
- Lar (Leukocyte-antigen-related-like): (embryonic stage 13, immunohistochemistry) PMID:1657402; (embryonic stage 14, immunohistochemistry) PMID:1657402; 5 more
- Map85: (embryonic stage 17, immunohistochemistry) PMID:11578875; (embryonic stage 16, immunohistochemistry) PMID:11578875; 1 more
- nrv1 (nervana 1): (embryonic stage, immunohistochemistry) PMID:7540667
- nrv2 (nervana 2): (embryonic stage, immunohistochemistry) PMID:7540667
- Nrx-1 (Neurexin 1): (larval stage, immunohistochemistry) PMID:17498701
- Pak (p21-activated kinase): (embryonic stage 14, immunohistochemistry) PMID:8628256; (embryonic stage 13, immunohistochemistry) PMID:8628256; 5 more
- plx (pollux): (embryonic stage 16, immunohistochemistry) PMID:8654926; (embryonic stage 17, immunohistochemistry) PMID:8654926; 3 more
- Ptp10D (Protein tyrosine phosphatase 10D): (embryonic stage 12, immunohistochemistry) PMID:1657402; (embryonic stage 17, immunohistochemistry) PMID:1657402; 10 more
- Ptp99A (Protein tyrosine phosphatase 99A): (embryonic stage 13, immunohistochemistry) PMID:1657402; (embryonic stage 13, immunohistochemistry) PMID:1657401; 17 more
- RNaseZ (Ribonuclease Z): (embryonic stage 17, in situ reporter) PMID:23867108
- Rnp4F (RNA-binding protein 4F): (embryonic stage 16, RNA in situ) PMID:8983176; (embryonic stage 14, RNA in situ) PMID:8983176; 1 more
- robo1 (roundabout 1): (embryonic stage 16, immunohistochemistry) PMID:9458045; (embryonic stage 15, immunohistochemistry) PMID:9458045
- Sac1 (Sac1 phosphatase): (embryonic stage 16, immunohistochemistry) PMID:22042447
- SCAR (SCAR): (embryonic stage 17, immunohistochemistry) PMID:15385157; (embryonic stage 16, immunohistochemistry) PMID:15385157; 2 more
- scrib (scribble): (embryonic stage 16, western) PMID:11578873; (embryonic stage 17, western) PMID:11578873
- Sdc (Syndecan): (embryonic stage 16, immunohistochemistry) PMID:8159748
- sli (slit): (embryonic stage 14, immunohistochemistry) PMID:17565966; (embryonic stage 17, immunohistochemistry) PMID:17565966; 6 more
- sNPF (short neuropeptide F precursor): (embryonic stage 15, immunohistochemistry) PMID:15385546; (embryonic stage 14, immunohistochemistry) PMID:15385546; 1 more
- spg (sponge): (embryonic stage 17, immunohistochemistry) PMID:21283588; (embryonic stage 13, immunohistochemistry) PMID:21283588; 3 more
- Src42A (Src oncogene at 42A): (embryonic stage, RNA in situ) PMID:18539923
- Syx1A (Syntaxin 1A): (embryonic stage, immunohistochemistry) PMID:7834751
- Ten-a (Tenascin accessory): (embryonic stage 17, immunohistochemistry) PMID:12175511; (embryonic stage 15, immunohistochemistry) PMID:12175511; 2 more
- Ten-m (Tenascin major): (embryonic stage 14, immunohistochemistry) PMID:8070401; (embryonic stage 13, immunohistochemistry) PMID:8070401; 2 more
- trio (trio): (embryonic stage, immunohistochemistry) PMID:10798397
- trx (trithorax): (third instar larval stage, in situ reporter)
- Unc-76 (Uncoordinated 76): (embryonic stage 14, immunohistochemistry) PMID:12925768; (embryonic stage 17, immunohistochemistry) PMID:12925768; 2 more
- uzip (unzipped): (embryonic stage 14, immunohistochemistry) PMID:21117153; (embryonic stage 16, immunohistochemistry) PMID:21117153; 4 more
- Wnt5 (Wnt oncogene analog 5): (embryonic stage 14, immunohistochemistry) PMID:15282154; (embryonic stage 13, immunohistochemistry) PMID:15282154; 2 more

Further genes annotated to more specific terms (6):
- ap (apterous)
- dlp (dally-like)
- Lk6 (Lk6 kinase)
- amn (amnesiac)
- bon (bonus)
- nolo (no long nerve cord)

Structure: larval longitudinal connective
Larval connective that extends in an anterior-posterior direction along the larval ventral nerve cord. These tracts continue forward into the subesophageal zone and bend laterally following the outline of the esophageal foramen (Hartenstein et al., 2018). They then converge, with their fibers forming a complex system of anastomoses before continuing into tracts of the supraesophageal ganglion (Hartenstein et al., 2017).
Identifier: FBbt:00001103
Synonyms: embryonic/larval longitudinal connective; longitudinal tract of ventral nerve cord; ventral nerve connective
Parent terms: is a connective; is a neuron projection bundle of larval ventral nerve cord
Child terms with annotated genes: intermediate longitudinal fascicle (2); medial longitudinal fascicle (6); lateral longitudinal fascicle (6)
